methylenetetrahydrofolate reductase [NAD(P)H] activity
Sus scrofa, Gene Ontology annotations

Catalysis of the reaction: (6S)-5-methyl-5,6,7,8-tetrahydrofolate + NAD(P)+ = (6R)-5,10-methylene-5,6,7,8-tetrahydrofolate + NAD(P)H + H+.

Identifier: GO:0004489
Synonyms: 5,10-methylenetetrahydrofolate reductase (FADH) activity; 5,10-methylenetetrahydrofolate reductase (FADH2) activity
Parent terms: is a oxidoreductase activity, acting on the CH-NH group of donors, NAD or NADP as acceptor
Child terms with annotated genes: methylenetetrahydrofolate reductase (NADPH) activity (1)
Aspect: molecular function
Evidence codes: IBA biological aspect of ancestor; IEA electronic annotation

Genes annotated directly (1):
- MTHFR (methylenetetrahydrofolate reductase): enables, IEA; IBA
